Fusiform cerebral aneurysm
Homo sapiens, Human Phenotype Ontology gene annotations

A localized circumferential (i.e., bulges on all sides) dilatation or ballooning of a cerebral artery.

Identifier: HP:0031056
Synonyms: Intracranial fusiform aneurysm
Parent terms: is a Dilatation of the cerebral artery

Genes with this phenotype in their diseases (1):
- THSD1 (thrombospondin type 1 domain containing 1): aneurysm, intracranial berry, 12 (OMIM:618734, 3/17)
